CRP messenger RNA (CRP mRNA)
Therapeutic Target Database, clinical trial target

Gene: CRP
Synonyms: PTX1 (mRNA); C-reactive protein (mRNA)
Class: mRNA target
Function: Can interact with DNA and histones and may scavenge nuclear material released from damaged circulating cells. Displays several functions associated with host defense: it promotes agglutination, bacterial capsular swelling, phagocytosis and complement fixation through its calcium-dependent binding to phosphorylcholine.

Drugs by highest clinical status
Phase 2: ISIS-CRPRx (modulator)
Phase 1: ISIS-CRP
Investigative: ISIS 133726; ISIS 133712; ISIS 140180; ISIS 330031; ISIS 330012; ISIS 329956; Phosphocholine (inhibitor)
